Compound: GNF-PF-2657
Species: Homo sapiens
Database: DGIdb

Targets (11):
- MAPK1 (mitogen-activated protein kinase 1): DTC
- APAF1 (apoptotic peptidase activating factor 1): DTC
- NOD2 (nucleotide binding oligomerization domain containing 2): DTC
- ATXN2 (ataxin 2): DTC
- MC4R (melanocortin 4 receptor): DTC
- ATAD5 (ATPase family AAA domain containing 5): DTC
- RAD52 (RAD52 DNA repair protein): DTC
- SMAD3 (SMAD family member 3): DTC
- IDH1 (isocitrate dehydrogenase (NADP(+)) 1): DTC
- HSP90AA1 (heat shock protein 90 alpha family class A member 1): DTC
- NFE2L2 (NFE2 like bZIP transcription factor 2): DTC
